Organism: Homo sapiens
Source: Harmonizome dataset GeneRIF Biological Term Annotations
Set type: biological term
Association: gene-biological term associations from literature-supported statements describing functions of genes
Measurement: association by literature curation

Genes (11):
- ABCG1 (ATP binding cassette subfamily G member 1)
- ASIC1 (acid sensing ion channel subunit 1)
- CDH1 (cadherin 1)
- CHCHD4 (coiled-coil-helix-coiled-coil-helix domain containing 4)
- CLU (clusterin)
- COX17 (cytochrome c oxidase copper chaperone COX17)
- ENTPD2 (ectonucleoside triphosphate diphosphohydrolase 2)
- GAD1 (glutamate decarboxylase 1)
- GAD2 (glutamate decarboxylase 2)
- PON1 (paraoxonase 1)
- PRG3 (proteoglycan 3, pro eosinophil major basic protein 2)

Gene list: sulfhydryl
